Organism: Homo sapiens
Source: Enrichr library MAGMA Drugs and Diseases
Set type: genes mapped to variants associated with a trait
Resource: https://github.com/nybell/drugsets/tree/main/DATA/GENESETS

Genes (30):
- MET (MET proto-oncogene, receptor tyrosine kinase)
- FANCA (FA complementation group A)
- ATR (ATR checkpoint kinase)
- BAP1 (BRCA1 associated deubiquitinase 1)
- IDH1 (isocitrate dehydrogenase (NADP(+)) 1)
- PALB2 (partner and localizer of BRCA2)
- IDH2 (isocitrate dehydrogenase (NADP(+)) 2)
- PIK3CA (phosphatidylinositol-4,5-bisphosphate 3-kinase catalytic subunit alpha)
- MYC (MYC proto-oncogene, bHLH transcription factor)
- CHEK2 (checkpoint kinase 2)
- CBLC (Cbl proto-oncogene C)
- ATM (ATM serine/threonine kinase)
- KRAS (KRas proto-oncogene, GTPase)
- CDK12 (cyclin dependent kinase 12)
- CHEK1 (checkpoint kinase 1)
- TP53 (tumor protein p53)
- BRCA1 (BRCA1 DNA repair associated)
- VHL (von Hippel-Lindau tumor suppressor)
- STAG2 (STAG2 cohesin complex component)
- PGR (progesterone receptor)
- ERBB2 (erb-b2 receptor tyrosine kinase 2)
- HDAC2 (histone deacetylase 2)
- ESR1 (estrogen receptor 1)
- PARP1 (poly(ADP-ribose) polymerase 1)
- PARP2 (poly(ADP-ribose) polymerase 2)
- BRCA2 (BRCA2 DNA repair associated)
- PARP3 (poly(ADP-ribose) polymerase family member 3)
- PTEN (phosphatase and tensin homolog)
- BARD1 (BRCA1 associated RING domain 1)
- ESR2 (estrogen receptor 2)

Gene set: Olaparib
